# Acute Hepatitis

Organism: Rattus norvegicus
Source: Rat Genome Database disease ontology annotations
Evidence codes: IDA direct assay; IEP expression pattern; IMP mutant phenotype; ISO sequence orthology

Inflammation of the liver with abrupt onset and lasting for less than 6 months.

Genes annotated directly (16):
- Ace (angiotensin I converting enzyme): treatment, IEP PMID:31385307
- Arid1a (AT-rich interaction domain 1A): exacerbates, ISO PMID:26569409
- Ccr5 (C-C motif chemokine receptor 5): disease progression, ISO PMID:16175603
- Cd1d1 (CD1d1 molecule): ameliorates, ISO PMID:11970881
- Fah (fumarylacetoacetate hydrolase): ISO from ClinVar PMID:11278491
- Faslg (Fas ligand): IEP PMID:11290807; ISO PMID:10950056
- Il4 (interleukin 4): IDA PMID:9367542
- Il6 (interleukin 6): disease progression, ISO PMID:26569409
- Mir223 (microRNA 223): treatment, ISO PMID:31585800
- Nos2 (nitric oxide synthase 2): IDA PMID:21913985
- Nthl1 (nth-like DNA glycosylase 1): IEP PMID:20033472
- Rint1 (RAD50 interactor 1): ISO from ClinVar PMID:25741868
- Tnf (tumor necrosis factor): disease progression, ISO PMID:26569409 | treatment, IMP PMID:15476865
- Trpv1 (transient receptor potential cation channel, subfamily V, member 1): treatment, ISO PMID:31217872
- Tsc2 (TSC complex subunit 2): IEP PMID:20033472
- Vdr (vitamin D receptor): treatment, ISO PMID:20523341

Identifier: DOID:9006741
Parent terms: is a hepatitis
